Gene set: MP:0002079 increased circulating insulin level
Species: Mus musculus
Database: Enrichr library MGI Mammalian Phenotype 2017
Set type: genes associated with a phenotype

Genes (142):
Bscl2, Brs3, Dnajc3, Foxo1, Sik1, Wdr13, Alms1, Gck, Hdc, Baiap2l1, Akt2, Rps6ka3, Pcsk2, Oca2, Lmna, Zeb1, Npy5r, Insr, Osmr, Tbc1d1, Igf1, Adipor1, Ghrhr, Atf4, Neil1,
Npy6r, Il1r1, Atxn2, Glis3, Snap25, C1qtnf9, Pomc, Aqp7, Prxl2a, Prdx3, Wrn, Aoc1, Pdk4, Ppara, Cavin1, Men1, Sim1, Ppp1r3c, Bad, Pparg, Mc4r, Lpin1, Alx3, Gnao1, Ctf1,
Ldlr, PTPRVP, Ceacam1, Bbs4, Brd2, Hadh, Stx4a, Fam3b, Akr1b10, Adra1b, Irs1, Ccar2, Slc2a4, Fabp2, Thra, Pde3b, Tsc22d3, Gast, Pdpk1, Crh, Pik3ca, Kdm3a, Tlr5, Dpp4, Igfbp3,
THUMPD3-AS1, Pik3c2g, Lep, Adipoq, Adcyap1r1, Mapk13, Slc27a5, CCL13, Hadha, Sst, Gnas, Kmt2b, a, Gpr26, Wdtc1, Htr2c, Crebbp, Cartpt, Trp53inp1, Ffar2, Kcnb1, Crtc1, Adcyap1, Plin1, Tnks,
Mir184, Arfgef3, Mc3r, Mlxipl, Prkab2, Npy1r, Irs2, Adipor2, Agpat2, Fstl3, Fgf21, Dbh, Slc2a8, Anxa1, Pgr, Iapp, Bdnf, Cyp19a1, Acacb, Socs2, Ptgs2, Cpe, Ide, Lepr, Nos3,
Cav1, Gckr, Trarg1, Ntrk2, Gucy2c, Sirt3, Oprm1, Gng7, Cpt1c, Ghrl, Terf2ip, Pcbd1, Prox1, Lcmt1, Pyy, Lipa, Ffar3
